Cell type: mesocotyl, stem
Species: Oryza sativa
Database: Plant Cell Marker DataBase
Plant Ontology: PO:0020037
Tissue: stem

Markers, experimental evidence (2):
- LOC4337360 (polyamine oxidase 5-like): PMID 33220510
- LOC4352125 (9-cis-epoxycarotenoid dioxygenase NCED2, chloroplastic-like): PMID 31906181
